# autosomal recessive nonsyndromic deafness 30

Organism: Homo sapiens
Source: Rat Genome Database disease ontology annotations
Evidence codes: EXP inferred from experiment; IAGP association of genotype and phenotype; ISS sequence or structural similarity

An autosomal recessive nonsyndromic deafness that is characterized by prelingual onset with severe to profound, stable hearing loss and has material basis in mutations in the MYO3A gene on chromosome 10p12.1.

Genes annotated directly (1):
- MYO3A (myosin IIIA): EXP from CTD; IAGP from ClinVar; IAGP from OMIM; 12 more

Identifier: DOID:0110489
Synonyms: autosomal recessive deafness 30; AUTOSOMAL RECESSIVE NONSYNDROMIC HEARING LOSS 30; DFNB30; MYO3A-RELATED CONDITION
Parent terms: is a autosomal recessive nonsyndromic deafness
